Organism: Homo sapiens
Source: Probes & Drugs

Targets (20):
- ADORA3 (adenosine A3 receptor): inhibitor
- ALOX12 (arachidonate 12-lipoxygenase, 12S type): biochemical pActivity 5.05
- BCHE (butyrylcholinesterase): biochemical pActivity 4.8
- CHRM1 (cholinergic receptor muscarinic 1): biochemical pActivity 6.7
- CHRM5 (cholinergic receptor muscarinic 5): biochemical pActivity 8.7
- CYP3A4 (cytochrome P450 family 3 subfamily A member 4): biochemical pActivity 4.7
- GABRA2 (gamma-aminobutyric acid type A receptor subunit alpha2): biochemical pActivity 4.39
- GRIN1 (glutamate ionotropic receptor NMDA type subunit 1): biochemical pActivity 8.54
- GRIN2A (glutamate ionotropic receptor NMDA type subunit 2A): biochemical pActivity 8.54
- GRIN2B (glutamate ionotropic receptor NMDA type subunit 2B): biochemical pActivity 8.54
- GRIN2C (glutamate ionotropic receptor NMDA type subunit 2C): biochemical pActivity 8.54
- GRIN2D (glutamate ionotropic receptor NMDA type subunit 2D): biochemical pActivity 8.54
- GRIN3A (glutamate ionotropic receptor NMDA type subunit 3A): biochemical pActivity 8.54
- GRIN3B (glutamate ionotropic receptor NMDA type subunit 3B): biochemical pActivity 8.54
- HSD17B10 (hydroxysteroid 17-beta dehydrogenase 10): biochemical pActivity 8.3
- KCNJ6 (potassium inwardly rectifying channel subfamily J member 6): antagonist
- NFKB1 (nuclear factor kappa B subunit 1): biochemical pActivity 5.0
- PRCP (prolylcarboxypeptidase): biochemical pActivity 8.28
- SIGMAR1 (sigma receptor chaperone 1): biochemical pActivity 5.77
- TSHR (thyroid stimulating hormone receptor): biochemical pActivity 4.4

Compound: dizocilpine
